Organism: Drosophila melanogaster
Source: Gene Ontology annotations
Aspect: molecular function
Evidence codes: NAS non-traceable author statement

Genes annotated directly (1):
- Aasdh (Aminoadipate-semialdehyde dehydrogenase): enables, NAS PMID:24467666

Further genes annotated to more specific terms (30):
hll, ScsbetaG, CG4563, Scsalpha2, Acsx1R, CG4830, AcCoAS, Acsf3, Scsalpha1, Acsx4, CG5568, Acsx2, Acsf2, Acsx1L, Fatp1, bgm, ScsbetaA, pdgy, CG17999, CG18586, Fatp3, CG6432, CG6178, Acsx3, DIP2,
Fatp2, CG8834, CG9993, CG3961, Acsl

GO term: acid-thiol ligase activity
Catalysis of the joining of an acid and a thiol via a carbon-sulfur bond, with the concomitant hydrolysis of the diphosphate bond in ATP or a similar triphosphate.
Identifier: GO:0016878
Parent terms: is a ligase activity, forming carbon-sulfur bonds
Child terms with annotated genes: fatty acid ligase activity (24); CoA-ligase activity (30)
